# MP:0000131 abnormal long bone epiphysis morphology

Organism: Mus musculus
Source: Enrichr library MGI Mammalian Phenotype 2017
Set type: genes associated with a phenotype

Genes (19):
Runx2 Col2a1 Hspg2 Nlrp3 Hells Fosl2 Bgn Sumf1 Slc26a2 Trip11 Gdf5 Kl Tnfrsf11b Ncdn Slc37a4 Cav1 Hapln1 Fos Slc30a5
